# negative regulation of rho protein signal transduction

Organism: Homo sapiens
Source: Harmonizome dataset GO Biological Process Annotations
Set type: biological process
Association: gene-biological process associations from curated gene annotations
Measurement: association by literature curation

Any process that stops, prevents, or reduces the frequency, rate or extent of Rho protein signal transduction. (Gene Ontology, GO_0035024)

Genes (15):
ABL2, ADRA1A, ARAP3, ARHGAP35, BCL6, CUL3, DLC1, FLCN, ITGA3, ITGB1, KANK1, KCTD13, MYOC, SCAI, TNFAIP1

Link: http://amigo.geneontology.org/amigo/term/GO:0035024
